Eye-limbal stem cell
Homo sapiens, Harmonizome dataset Tabula Sapiens Gene-Cell Associations

limbal stem cell from eye associated with CL_0000034 (Tabula Sapiens)

Set type: cell type
Association: gene-cell type associations by differential expression of gene across cell types
Measurement: gene expression by RNA-seq

Genes (100):
PAX6, CLU, PRPS2, TPM1, PEBP4, COL17A1, MGARP, ZG16B, LAMP3, AGMAT, ASB2, CSTB, CEL, BAMBI, GATM, ERP27, TMEM38A, OBSCN, PBLD, TXNDC5, NEBL, SLC25A4, LAPTM4B, CNFN, CRYAB,
CLCF1, KLHL31, CRYZ, AK4, CTSV, ACP5, DOK4, MLLT11, PFKP, SYT8, ALDH3A1, SLC16A4, GSTM3, EMC10, AKR1B1, MACROD2, RND2, CSTA, CPS1, S100P, PDZK1IP1, HOPX, SPINK5, CMBL, KRT15,
PKP2, LRRK2, CRYL1, ISYNA1, CSRP2, STRIP2, LYPD3, GCHFR, NPW, CDH2, PPP1R12B, COL7A1, NKX3-1, RNF152, C1QTNF4, S100A2, FDX1, PSAT1, DUOX1, SERPINE1, MSMB, SERPINE2, MDH1, MUC1, TGM1,
ALDH4A1, FMO1, SOX12, RBM20, KRT13, MTUS2, PRSS27, KRT4, ESR1, SC5D, TMEM158, AQP3, KCNIP2, SUGCT, IL20RB, HOGA1, MMP1, PERP, SKIDA1, COL1A1, KCNQ5, PCDH7, MB, KRT14, PDLIM5
